Structure: adult lateral horn
Species: Drosophila melanogaster
Database: Alliance of Genome Resources curated wild-type expression
Description: Dorsolateral horn-shaped synaptic neuropil domain of the adult protocerebrum that houses the terminals of various antennal lobe projection neurons (Ito et al., 2014). It is not separated from other neuropils by a glial sheath, but by the extent of arborization and synapsing of these antennal lobe projection neurons (Ito et al., 2014).
Identifier: FBbt:00007053
Synonyms: LH
Parent terms: is a synaptic neuropil domain; part of adult protocerebrum

Genes expressed here (20):
- Ir68a (Ionotropic receptor 68a): (adult stage, in situ reporter)
- Gad1 (Glutamic acid decarboxylase 1): (adult stage, in situ reporter)
- ple (pale): (adult stage, in situ reporter) PMID:19597562
- CCHa1 (CCHamide-1): (adult stage, immunohistochemistry) PMID:30246807
- dsx (doublesex): (adult stage, in situ reporter) PMID:20454565
- dlg1 (discs large 1): (adult stage, in situ reporter)
- btd (buttonhead): (adult stage, in situ reporter) PMID:30653496
- TyrR (Tyramine receptor): (adult stage, in situ reporter) PMID:25743690
- Dop1R1 (Dopamine 1-like receptor 1): (adult stage, in situ reporter) PMID:27760793
- Lkr (Leucokinin receptor): (adult stage, in situ reporter) PMID:26928065
- ey (eyeless): (adult stage, in situ reporter) PMID:19140035
- IA-2 (IA-2 protein tyrosine phosphatase): (adult stage, in situ reporter)
- Ir94e (Ionotropic receptor 94e): (adult stage, in situ reporter)
- Mmp2 (Matrix metalloproteinase 2): (adult stage, in situ reporter) PMID:23766327
- VGlut (Vesicular glutamate transporter): (adult stage, in situ reporter) PMID:18302156
- Eaat2 (Excitatory amino acid transporter 2): (adult stage, in situ reporter) PMID:21484805
- dnc (dunce): (adult stage, in situ reporter)
- Ir93a (Ionotropic receptor 93a): (adult stage, in situ reporter)
- Lk (Leucokinin): (adult stage, in situ reporter) PMID:19941006; (adult stage, immunohistochemistry) PMID:19941006
- ppk (pickpocket): (adult stage, in situ reporter) PMID:19249272
